# RREB1 (ras responsive element binding protein 1)

Organism: Homo sapiens
Source: TFLink, small- and large-scale evidence

Targets (3):
KLK3 KLKB1 SLC39A3
